N-ethylmaleimide
Homo sapiens, DSigDB

Evidence: text mining of abstracts

Genes named with it (12):
- ATP1B1 (ATPase Na+/K+ transporting subunit beta 1): PMID 22245547, 21539814, 22710083, 22710083, 22046470, 22767503
- ATP8A2 (ATPase phospholipid transporting 8A2): PMID 22245547, 21881960, 23247110, 21113638, 20171189, 22767503
- CSF2RA (colony stimulating factor 2 receptor subunit alpha): PMID 23813099, 22131386, 22293370, 24511395, 21813646
- KCNQ2 (potassium voltage-gated channel subfamily Q member 2): PMID 20885443, 20885443, 21466805, 21466805, 22135213
- OPTN (optineurin): PMID 23918375, 21240372, 22213797, 21415529, 21280562, 23431834
- RHO (rhodopsin): PMID 24305814, 20669900, 24255038, 24255038, 22135213
- SLC7A1 (solute carrier family 7 member 1): PMID 23727202, 23143655, 23143655, 20501650, 21302286, 23205777
- SNAP25 (synaptosome associated protein 25): PMID 20102228, 21129378, 22076955, 19748891, 20801128, 22485163
- STX10 (syntaxin 10): PMID 21105932, 20060037, 22858633, 19748891, 21098265, 22785156
- VAMP1 (vesicle associated membrane protein 1): PMID 20102228, 23218542, 20801128, 24372287, 22710192
- VAMP2 (vesicle associated membrane protein 2): PMID 23280185, 20801128, 21375531, 23914057, 22213797, 22213797
- WDTC1 (WD and tetratricopeptide repeats 1): PMID 20036207, 20883787, 21984833, 21046342, 20669900, 24793416
